Organism: Mus musculus (genes given as human orthologs)
Source: Harmonizome dataset MPO Gene-Phenotype Associations
Set type: phenotype
Association: gene-phenotype associations from phenotyping studies of knockout mice
Measurement: association by various assays depending on phenotype

Genes (65):
- ABCG5 (ATP binding cassette subfamily G member 5)
- ADD1 (adducin 1)
- ADD2 (adducin 2)
- AHSP (alpha hemoglobin stabilizing protein)
- ANK1 (ankyrin 1)
- ATAD5 (ATPase family AAA domain containing 5)
- ATP4A (ATPase H+/K+ transporting subunit alpha)
- BNIP3L (BCL2 interacting protein 3 like)
- CBFA2T3 (CBFA2/RUNX1 partner transcriptional co-repressor 3)
- CD47 (CD47 molecule)
- CD59 (CD59 molecule (CD59 blood group))
- DCK (deoxycytidine kinase)
- DMTN (dematin actin binding protein)
- E2F4 (E2F transcription factor 4)
- EPB41 (erythrocyte membrane protein band 4.1)
- EPB42 (erythrocyte membrane protein band 4.2)
- EXOC6 (exocyst complex component 6)
- FECH (ferrochelatase)
- FOXO3 (forkhead box O3)
- GPI (glucose-6-phosphate isomerase)
- GPRC5C (G protein-coupled receptor class C group 5 member C)
- HBA1 (hemoglobin subunit alpha 1)
- HK1 (hexokinase 1)
- HYAL2 (hyaluronidase 2)
- ITGB3 (integrin subunit beta 3)
- KITLG (KIT ligand)
- KLF3 (KLF transcription factor 3)
- LAMA4 (laminin subunit alpha 4)
- LCAT (lecithin-cholesterol acyltransferase)
- LDHA (lactate dehydrogenase A)
- LGMN (legumain)
- LIG1 (DNA ligase 1)
- MAN2A1 (mannosidase alpha class 2A member 1)
- MCM4 (minichromosome maintenance complex component 4)
- MGAT2 (alpha-1,6-mannosyl-glycoprotein 2-beta-N-acetylglucosaminyltransferase)
- MIR144 (microRNA 144)
- MIR451A (microRNA 451a)
- MYB (MYB proto-oncogene, transcription factor)
- MYO1E (myosin IE)
- NCKAP1L (NCK associated protein 1 like)
- NFE2L2 (NFE2 like bZIP transcription factor 2)
- PFKM (phosphofructokinase, muscle)
- PKLR (pyruvate kinase L/R)
- PRDX1 (peroxiredoxin 1)
- PRDX2 (peroxiredoxin 2)
- PRKAA1 (protein kinase AMP-activated catalytic subunit alpha 1)
- PRKAG1 (protein kinase AMP-activated non-catalytic subunit gamma 1)
- PRKG1 (protein kinase cGMP-dependent 1)
- RASA3 (RAS p21 protein activator 3)
- RHBDF1 (rhomboid 5 homolog 1)
- SGPL1 (sphingosine-1-phosphate lyase 1)
- SLC11A2 (solute carrier family 11 member 2)
- SLC20A1 (solute carrier family 20 member 1)
- SLC4A1 (solute carrier family 4 member 1 (Diego blood group))
- SLC4A4 (solute carrier family 4 member 4)
- SMAP1 (small ArfGAP 1)
- SPTA1 (spectrin alpha, erythrocytic 1)
- SPTB (spectrin beta, erythrocytic)
- STEAP3 (STEAP3 metalloreductase)
- TIPARP (TCDD inducible poly(ADP-ribose) polymerase)
- TSPAN33 (tetraspanin 33)
- TTC7A (tetratricopeptide repeat domain 7A)
- ULK1 (unc-51 like autophagy activating kinase 1)
- UROS (uroporphyrinogen III synthase)
- ZFPM1 (zinc finger protein, FOG family member 1)

Gene set: reticulocytosis
An elevation in the number of reticulocytes (immature erythrocytes) in the peripheral blood circulation. (Human Phenotype Ontology, HP_0001923)
Link: http://www.informatics.jax.org/searches/Phat.cgi?id=MP:0002640
